Cytotoxic CD8 T cell, Brain
Homo sapiens, CellMarker 2.0

Papers: A lymphocyte-microglia-astrocyte axis in chronic active multiple sclerosis. Nature 2021 (PMID 34497421)
Tissue: Brain
Condition: normal

Marker genes (4):
- CCL5 (C-C motif chemokine ligand 5): experiment (PMID 34497421)
- CD2 (CD2 molecule): experiment (PMID 34497421)
- CD8A (CD8 subunit alpha): experiment (PMID 34497421)
- KNSTRN (kinetochore localized astrin (SPAG5) binding protein): reported as SKAP; experiment (PMID 34497421)
